immunodeficiency 113
Danio rerio, Alliance of Genome Resources disease annotations

A primary immunodeficiency disease that is characterized by recurrent infections and usually show features of autoimmunity and autoinflammation, such as hemolytic anemia, thrombocytopenia, hepatosplenomegaly, leukocytosis, neutrophilia, and elevated acute phase reactants, and that has material basis in homozygous mutation in the ARPC5 gene on chromosome 1q25.

Identifier: DOID:0051056
Synonyms: IMMUNODEFICIENCY 113 WITH AUTOIMMUNITY AND AUTOINFLAMMATION
Parent terms: is a autosomal recessive disease; is a primary immunodeficiency disease
Evidence codes: IEA electronic annotation

Associated genes (2):
- arpc5b (actin related protein 2/3 complex, subunit 5B): implicated via orthology, IEA based on ARPC5 (Hsa)
- arpc5a (actin related protein 2/3 complex, subunit 5A): implicated via orthology, IEA based on ARPC5 (Hsa)
